[heparan sulfate]-glucosamine 3-sulfotransferase 1 activity (GO:0008467)
Mus musculus, miEAA, GO Annotations indirect mature

microRNAs (8):
mmu-miR-1896, mmu-miR-3082-5p, mmu-miR-324-3p, mmu-miR-329-3p, mmu-miR-362-3p, mmu-miR-466q, mmu-miR-592-5p, mmu-miR-669n
